# Abnormality of the hypothalamus-pituitary axis

Organism: Homo sapiens
Source: Human Phenotype Ontology gene annotations
Further genes annotated only to more specific terms: 347

Abnormality of the pituitary gland (also known as hypophysis), which is an endocrine gland that protrudes from the bottom of the hypothalamus at the base of the brain. The pituitary gland secretes the hormones ACTH, TSH, PRL, GH, endorphins, FSH, LH, oxytocin, and antidiuretic hormone. The secretion of hormones from the anterior pituitary is under the strict control of hypothalamic hormones, and the posterior pituitary is essentially an extension of the hypothalamus, so that hypothalamus and pituitary gland may be regarded as a functional unit.

Genes with this phenotype in their diseases (85):
- PALB2 (partner and localizer of BRCA2): Fanconi anemia (ORPHA:84, occasional)
- TCTN3 (tectonic family member 3): Isolated Joubert syndrome (ORPHA:475, occasional)
- PRTN3 (proteinase 3): Granulomatosis with polyangiitis (ORPHA:900, frequent)
- GPR161 (G protein-coupled receptor 161): Pituitary stalk interruption syndrome (ORPHA:95496, very frequent)
- SOX3 (SRY-box transcription factor 3): Septo-optic dysplasia spectrum (ORPHA:3157, frequent)
- FANCG (FA complementation group G): Fanconi anemia (ORPHA:84, occasional)
- LHX4 (LIM homeobox 4): Pituitary stalk interruption syndrome (ORPHA:95496, very frequent)
- ZNF423 (zinc finger protein 423): Joubert syndrome with oculorenal defect (ORPHA:2318, occasional)
- MKS1 (MKS transition zone complex subunit 1): Isolated Joubert syndrome (ORPHA:475, occasional); Joubert syndrome with ocular anomaly (ORPHA:220493, occasional)
- CEP104 (centrosomal protein 104): Isolated Joubert syndrome (ORPHA:475, occasional)
- FANCM (FA complementation group M): Fanconi anemia (ORPHA:84, occasional)
- HESX1 (HESX homeobox 1): Pituitary stalk interruption syndrome (ORPHA:95496, very frequent); Septo-optic dysplasia spectrum (ORPHA:3157, frequent)
- TCTN1 (tectonic family member 1): Isolated Joubert syndrome (ORPHA:475, occasional)
- PITX2 (paired like homeodomain 2): Axenfeld-Rieger syndrome (ORPHA:782, occasional)
- BRCA2 (BRCA2 DNA repair associated): Fanconi anemia (ORPHA:84, occasional)
- CSPP1 (centrosome and spindle pole associated protein 1): Isolated Joubert syndrome (ORPHA:475, occasional)
- STEAP3 (STEAP3 metalloreductase): Severe congenital hypochromic anemia with ringed sideroblasts (ORPHA:300298, frequent)
- RAD51C (RAD51 paralog C): Fanconi anemia (ORPHA:84, occasional)
- BRIP1 (BRCA1 interacting DNA helicase 1): Fanconi anemia (ORPHA:84, occasional)
- WDR11 (WD repeat domain 11): Pituitary stalk interruption syndrome (ORPHA:95496, very frequent)
- TMEM216 (transmembrane protein 216): Joubert syndrome with oculorenal defect (ORPHA:2318, occasional)
- FANCE (FA complementation group E): Fanconi anemia (ORPHA:84, occasional)
- RPGRIP1L (RPGRIP1 like): Joubert syndrome with renal defect (ORPHA:220497, occasional); Joubert syndrome with hepatic defect (ORPHA:1454, occasional)
- ROBO1 (roundabout guidance receptor 1): Pituitary stalk interruption syndrome (ORPHA:95496, very frequent)
- BRCA1 (BRCA1 DNA repair associated): Fanconi anemia (ORPHA:84, occasional)
- TMEM218 (transmembrane protein 218): Isolated Joubert syndrome (ORPHA:475, occasional)
- TMEM237 (transmembrane protein 237): Isolated Joubert syndrome (ORPHA:475, occasional); Joubert syndrome with renal defect (ORPHA:220497, occasional); Joubert syndrome with oculorenal defect (ORPHA:2318, occasional)
- FANCA (FA complementation group A): Fanconi anemia (ORPHA:84, occasional)
- SOX2 (SRY-box transcription factor 2): Septo-optic dysplasia spectrum (ORPHA:3157, frequent)
- OTX2 (orthodenticle homeobox 2): Septo-optic dysplasia spectrum (ORPHA:3157, frequent)
- CEP290 (centrosomal protein 290): Joubert syndrome with oculorenal defect (ORPHA:2318, occasional)
- PROKR2 (prokineticin receptor 2): Pituitary stalk interruption syndrome (ORPHA:95496, very frequent); Septo-optic dysplasia spectrum (ORPHA:3157, frequent)
- PTPN22 (protein tyrosine phosphatase non-receptor type 22): Granulomatosis with polyangiitis (ORPHA:900, frequent)
- XRCC2 (X-ray repair cross complementing 2): Fanconi anemia (ORPHA:84, occasional)
- BMP4 (bone morphogenetic protein 4): microphthalmia with brain and digit anomalies (OMIM:607932); Microphthalmia with brain and digit anomalies (ORPHA:139471, occasional)
- TMEM67 (transmembrane protein 67): Isolated Joubert syndrome (ORPHA:475, occasional); Joubert syndrome with hepatic defect (ORPHA:1454, occasional)
- PNPLA6 (patatin like domain 6, lysophospholipase): Cerebellar ataxia-hypogonadism syndrome (ORPHA:1173, very frequent)
- FANCI (FA complementation group I): Fanconi anemia (ORPHA:84, occasional)
- SLX4 (SLX4 structure-specific endonuclease subunit): Fanconi anemia (ORPHA:84, occasional)
- B9D2 (B9 domain containing 2): Isolated Joubert syndrome (ORPHA:475, occasional)
- TCTN2 (tectonic family member 2): Isolated Joubert syndrome (ORPHA:475, occasional)
- PDE6D (phosphodiesterase 6D): Isolated Joubert syndrome (ORPHA:475, occasional)
- MAD2L2 (mitotic arrest deficient 2 like 2): Fanconi anemia (ORPHA:84, occasional)
- ARMC9 (armadillo repeat containing 9): Isolated Joubert syndrome (ORPHA:475, occasional)
- HLA-DPB1 (major histocompatibility complex, class II, DP beta 1): Granulomatosis with polyangiitis (ORPHA:900, frequent)
- RNF216 (ring finger protein 216): Cerebellar ataxia-hypogonadism syndrome (ORPHA:1173, very frequent)
- CBY1 (chibby 1, beta catenin antagonist): Isolated Joubert syndrome (ORPHA:475, occasional)
- KIAA0753 (KIAA0753): Isolated Joubert syndrome (ORPHA:475, occasional)
- TMEM138 (transmembrane protein 138): Joubert syndrome with oculorenal defect (ORPHA:2318, occasional)
- AHI1 (Abelson helper integration site 1): Isolated Joubert syndrome (ORPHA:475, occasional); Joubert syndrome with ocular anomaly (ORPHA:220493, occasional)
- CTLA4 (cytotoxic T-lymphocyte associated protein 4): Granulomatosis with polyangiitis (ORPHA:900, frequent)
- CPLANE1 (ciliogenesis and planar polarity effector complex subunit 1): Isolated Joubert syndrome (ORPHA:475, occasional)
- FANCB (FA complementation group B): Fanconi anemia (ORPHA:84, occasional)
- UBE2T (ubiquitin conjugating enzyme E2 T): Fanconi anemia (ORPHA:84, occasional)
- ARNT2 (aryl hydrocarbon receptor nuclear translocator 2): Septo-optic dysplasia spectrum (ORPHA:3157, frequent)
- FANCC (FA complementation group C): Fanconi anemia (ORPHA:84, occasional)
- ARL13B (ARF like GTPase 13B): Isolated Joubert syndrome (ORPHA:475, occasional)
- SUFU (SUFU negative regulator of hedgehog signaling): Isolated Joubert syndrome (ORPHA:475, occasional)
- CDON (cell adhesion associated, oncogene regulated): Pituitary stalk interruption syndrome (ORPHA:95496, very frequent)
- CEP120 (centrosomal protein 120): Isolated Joubert syndrome (ORPHA:475, occasional); Joubert syndrome with ocular anomaly (ORPHA:220493, occasional)
- OFD1 (OFD1 centriole and centriolar satellite protein): Isolated Joubert syndrome (ORPHA:475, occasional)
- FANCL (FA complementation group L): Fanconi anemia (ORPHA:84, occasional)
- ERCC4 (ERCC excision repair 4, endonuclease catalytic subunit): Fanconi anemia (ORPHA:84, occasional)
- KIAA0586 (KIAA0586): Isolated Joubert syndrome (ORPHA:475, occasional)
- PIBF1 (progesterone immunomodulatory binding factor 1): Isolated Joubert syndrome (ORPHA:475, occasional)
- FGFR1 (fibroblast growth factor receptor 1): Septo-optic dysplasia spectrum (ORPHA:3157, frequent)
- FANCF (FA complementation group F): Fanconi anemia (ORPHA:84, occasional)
- FANCD2 (FA complementation group D2): Fanconi anemia (ORPHA:84, occasional)
- KATNIP (katanin interacting protein): Isolated Joubert syndrome (ORPHA:475, occasional)
- INPP5E (inositol polyphosphate-5-phosphatase E): Isolated Joubert syndrome (ORPHA:475, occasional); Joubert syndrome with hepatic defect (ORPHA:1454, occasional); Joubert syndrome with ocular anomaly (ORPHA:220493, occasional)
- TMEM231 (transmembrane protein 231): Joubert syndrome with oculorenal defect (ORPHA:2318, occasional)
- HYLS1 (HYLS1 centriolar and ciliogenesis associated): Isolated Joubert syndrome (ORPHA:475, occasional)
- CEP41 (centrosomal protein 41): Isolated Joubert syndrome (ORPHA:475, occasional); Joubert syndrome with ocular anomaly (ORPHA:220493, occasional)
- RAD51 (RAD51 recombinase): Fanconi anemia (ORPHA:84, occasional)
- IFT74 (intraflagellar transport 74): Isolated Joubert syndrome (ORPHA:475, occasional)
- NPHP1 (nephrocystin 1): Joubert syndrome with renal defect (ORPHA:220497, occasional)
- ANK1 (ankyrin 1): 8p11.2 deletion syndrome (ORPHA:251066, very frequent)
- RFWD3 (ring finger and WD repeat domain 3): Fanconi anemia (ORPHA:84, occasional)
- ARL3 (ARF like GTPase 3): Isolated Joubert syndrome (ORPHA:475, occasional)
- FOXC1 (forkhead box C1): Axenfeld-Rieger syndrome (ORPHA:782, occasional)
- B9D1 (B9 domain containing 1): Isolated Joubert syndrome (ORPHA:475, occasional)
- CC2D2A (coiled-coil and C2 domain containing 2A): Joubert syndrome with hepatic defect (ORPHA:1454, occasional); Joubert syndrome with oculorenal defect (ORPHA:2318, occasional)
- FAAP100 (FA core complex associated protein 100): Fanconi anemia (ORPHA:84, occasional)
- TOGARAM1 (TOG array regulator of axonemal microtubules 1): Isolated Joubert syndrome (ORPHA:475, occasional)
- HLA-DPA1 (major histocompatibility complex, class II, DP alpha 1): Granulomatosis with polyangiitis (ORPHA:900, frequent)

Identifier: HP:0000864
Parent terms: is a Abnormality of the endocrine system
Child terms with annotated genes: Abnormal hypothalamus physiology (55); Abnormal pituitary gland morphology (372); Abnormal pituitary stalk morphology (4)
